restrictive cardiomyopathy
Homo sapiens, Rat Genome Database disease ontology annotations

An intrinsic cardiomyopathy characterized by impaired ventricular filling, with normal or decreased diastolic volume of either or both ventricles typically resulting from increased stiffness of the myocardium.

Identifier: DOID:397
Synonyms: constrictive cardiomyopathy; primary restrictive cardiomyopathy; RCM; restrictive cardiomyopathies
Parent terms: is a intrinsic cardiomyopathy
Child terms with annotated genes: familial restrictive cardiomyopathy 6 (2); hypertrophic cardiomyopathy 26 (4); familial restrictive cardiomyopathy 1 (3); familial restrictive cardiomyopathy 3 (1); endomyocardial fibrosis (19)
Evidence codes: EXP inferred from experiment; IAGP association of genotype and phenotype; IDA direct assay; IEP expression pattern; IMP mutant phenotype; ISO sequence orthology; ISS sequence or structural similarity

Genes annotated directly (22):
- DMD (dystrophin): IAGP from ClinVar PMID:25741868
- ACTA1 (actin alpha 1, skeletal muscle): IAGP from ClinVar; IAGP from ClinVar PMID:10528865; IAGP from ClinVar PMID:25741868; 1 more
- MYL3 (myosin light chain 3): IAGP from ClinVar PMID:24111713
- MAP2K3 (mitogen-activated protein kinase kinase 3): IMP PMID:11593045
- TNNT2 (troponin T2, cardiac type): IAGP PMID:16651346
- MAP2K6 (mitogen-activated protein kinase kinase 6): IMP PMID:11593045
- CCN2 (cellular communication network factor 2): ISO PMID:19381071
- PRKCD (protein kinase C delta): ISO PMID:9458880
- FLNC (filamin C): IAGP from ClinVar; IAGP from ClinVar PMID:25741868
- MAPK14 (mitogen-activated protein kinase 14): ISO PMID:11593045
- PDLIM3 (PDZ and LIM domain 3): IAGP from ClinVar PMID:25741868
- MYOZ2 (myozenin 2): IAGP from ClinVar PMID:24033266
- MYH7 (myosin heavy chain 7): IAGP from ClinVar PMID:12707239; IAGP from ClinVar PMID:24033266
- DSP (desmoplakin): IAGP from ClinVar PMID:25351510
- SLC25A4 (solute carrier family 25 member 4): IAGP from ClinVar PMID:25741868
- TTN (titin): IAGP from ClinVar PMID:25741868
- TNNI3 (troponin I3, cardiac type): EXP from CTD PMID:12531876; IAGP from ClinVar PMID:12531876; IAGP PMID:16288990; 3 more
- MYPN (myopalladin): IAGP from ClinVar PMID:25741868; ISS from MouseDO
- DES (desmin): IDA PMID:11298680
- WRN (WRN RecQ like helicase): IEP PMID:15916825
- PRDM16 (PR/SET domain 16): IAGP from ClinVar PMID:23768516; IAGP from ClinVar PMID:25741868
- MYH6 (myosin heavy chain 6): IAGP from ClinVar PMID:25741868

Further genes annotated to more specific terms (24):
- FNDC5 (fibronectin type III domain containing 5)
- MIR125B2 (microRNA 125b-2)
- ADRB1 (adrenoceptor beta 1)
- PNPLA2 (patatin like domain 2, triacylglycerol lipase)
- KLF15 (KLF transcription factor 15)
- COL3A1 (collagen type III alpha 1 chain)
- KIF20A (kinesin family member 20A)
- VWF (von Willebrand factor)
- ACE2 (angiotensin converting enzyme 2)
- HBB (hemoglobin subunit beta)
- CRYAB (crystallin alpha B)
- SIRT6 (sirtuin 6)
- IGF2R (insulin like growth factor 2 receptor)
- AGT (angiotensinogen)
- UTS2R (urotensin 2 receptor)
- CXCL12 (C-X-C motif chemokine ligand 12)
- CCL2 (C-C motif chemokine ligand 2)
- TAF1A (TATA-box binding protein associated factor, RNA polymerase I subunit A)
- SIRT4 (sirtuin 4)
- FLNC-AS1 (FLNC antisense RNA 1)
- UTS2 (urotensin 2)
- KCNH2 (potassium voltage-gated channel subfamily H member 2)
- ACE (angiotensin I converting enzyme)
- TGFB1 (transforming growth factor beta 1)
